Transcription factor: Zfp980 (zinc finger protein 980)
Species: Mus musculus
Database: DoRothEA, low-confidence levels D and E
Confidence scale: A (highest, curated) to E (lowest, predicted from motifs or co-expression)

Confidence E, positive mode of regulation (220):
2510002D24Rik, 4933405L10Rik, 4933427D14Rik, Aamdc, Acbd4, Add1, Aip, Akt3, Alkbh1, Ampd3, Amz2, Anapc16, Anks3, Apbb1, Arhgap10, Arhgef17, Arhgef25, Arl3, Arl6ip4, Bivm, Brd3os, Cacnb1, Caml, Cbx7, Ccnb1ip1,
Cdadc1, Cdipt, Cdk9, Cdkn1b, Cep68, Cers5, Cfap36, Cln5, Clpb, Commd6, Copg1, Cramp1, Crtap, Crtc3, Cry2, Cryzl1, Csnk1e, Ctsb, Ctsf, Czib, Dcp1b, Dhcr7, Dipk1b, Dnajc18, Dph7,
Dtx3, Efemp2, Efhd1, Eid2b, Eif3f, Eif3g, Eif3h, Eif3l, Eif4enif1, Emd, Enkd1, Eno2, Epc1, Ercc5, Evc2, Ezh1, Fbxo31, Fbxw4, Fcgr2b, Fcgr3, Fkbp8, Flt3l, Fmc1, Fxyd1, Gon4l,
Gprasp1, Grik5, Gtf2ird2, H2aj, H2az2, Habp4, Hand2, Helq, Hid1, Hrc, Il11ra1, Il11ra2, Ilkap, Ing1, Inpp5a, Iscu, Kank2, Kat8, Klhdc1, Lama5, Lamb2, Lgi4, Lims2, Lrch1, Lrch2,
Maf1, Magi2, Maml1, Map3k3, Map7d3, Mast2, Mecp2, Mill1, Mill2, Mob2, Mrps21, Mutyh, Naca, Nacad, Negr1, Nek9, Nenf, Nfatc4, Ngdn, Npr2, Nr2f2, Nt5c3b, Numbl, P4hb, Parl,
Parp6, Pcbp4, Pcnp, Pde1a, Pfdn5, Phf1, Phf2, Piwil4, Pkd2, Plcg1, Pou6f1, Ppif, Ppp1r3f, Prkra, Prpf3, Prrt1, Rab11fip3, Radil, Rbm47, Rgs11, Rnf180, Rnf5, Rpl14, Rpl19, Rpl22,
Rpl29, Rpl37, Rpl4, Rps25, Rps27rt, Rragb, Rras, Sarnp, Scamp2, Scmh1, Sgf29, Slc25a38, Snrpn, Sobp, Sorbs3, Spata6, Spry2, Ssbp2, St6galnac6, Stmn4, Taf3, Tars3, Tcea2, Tceal1, Terf2ip,
Thap7, Thoc1, Thyn1, Timm9, Tmem240, Tmem50b, Tmem8b, Tmod2, Tnfsf12, Tns2, Tomm7, Trpc1, Trpv4, Tsc22d1, Tspyl2, Ttf1, Tubg2, Tulp3, Uimc1, Usp13, Uvrag, Vamp2, Vdac1, Vps72, Wnt6,
Xpa, Zbtb4, Zc3h10, Zcwpw1, Zfand1, Zfp2, Zfp251, Zfp28, Zfp358, Zfp438, Zfp637, Zfp647, Zfp7, Zfp763, Zfp9, Zkscan14, Zkscan17, Zrsr2-ps1, Zscan18, Zscan21
